Organism: Mus musculus
Source: MSigDB 2026.2.Mm, GO biological process

Members (9):
- Acvr2b (activin receptor IIB)
- Acvrl1 (activin A receptor, type II-like 1)
- Bmpr2 (bone morphogenetic protein receptor type 2)
- Nr2f2 (nuclear receptor subfamily 2, group F, member 2)
- Pdpn (podoplanin)
- Prox1 (prospero homeobox 1)
- Prox2 (prospero homeobox 2)
- Sox18 (SRY (sex determining region Y)-box 18)
- Tie1 (tyrosine kinase with immunoglobulin-like and EGF-like domains 1)

Set: GOBP_LYMPHATIC_ENDOTHELIAL_CELL_DIFFERENTIATION
lymphatic endothelial cell differentiation
Exact source: GO:0060836
